neural fold bending
Mus musculus, Gene Ontology annotations

The morphogenesis of the neural fold elevations that results in the movement of the tips of the elevations towards each other in order to fuse.

Identifier: GO:0021503
Parent terms: is a embryonic morphogenesis; is a morphogenesis of an epithelial fold; part of neural fold formation
Aspect: biological process
Evidence codes: IMP mutant phenotype

Genes annotated directly (1):
- Luzp1 (leucine zipper protein 1): acts upstream of or within, IMP (occurs in future midbrain) PMID:18801334; IMP (occurs in future hindbrain) PMID:18801334
